# blood vessel endothelial cell migration (GO:0043534)

Organism: Rattus norvegicus
Source: miEAA, GO Annotations indirect mature

microRNAs (5):
rno-miR-455-5p rno-miR-125a-3p rno-miR-181a-5p rno-miR-29b-3p rno-miR-125a-5p
